Organism: Drosophila melanogaster
Source: Gene Ontology annotations
Aspect: biological process
Evidence codes: IBA biological aspect of ancestor

Genes annotated directly (1):
- Arms (Ankyrin repeat-rich membrane spanning): involved in, IBA

GO term: nerve growth factor signaling pathway
The series of molecular signals initiated by nerve growth factor (NGF) binding to its receptor on the surface of a target cell, and ending with the regulation of a downstream cellular process, e.g. transcription.
Identifier: GO:0038180
Synonyms: nerve growth factor signalling pathway; NGF signaling pathway
Parent terms: is a neurotrophin signaling pathway; part of cellular response to nerve growth factor stimulus
